GO term: retrograde trans-synaptic signaling by endocannabinoid
Species: Xenopus tropicalis
Database: Gene Ontology annotations
Description: Cell-cell signaling from postsynapse to presynapse, across the synaptic cleft, mediated by an endocannabinoid ligand.
Identifier: GO:0098921
Parent terms: is a retrograde trans-synaptic signaling by lipid; is a trans-synaptic signaling by endocannabinoid
Aspect: biological process
Evidence codes: IBA biological aspect of ancestor

Genes annotated directly (1):
- dagla (diacylglycerol lipase, alpha): involved in, IBA
